regulation of superoxide anion generation
Mus musculus, Gene Ontology annotations

Any process that modulates the frequency, rate or extent of enzymatic generation of superoxide by a cell.

Identifier: GO:0032928
Synonyms: regulation of superoxide release
Parent terms: is a regulation of superoxide metabolic process
Regulates: regulates superoxide anion generation
Child terms with annotated genes: negative regulation of superoxide anion generation (4); positive regulation of superoxide anion generation (29)
Aspect: biological process
Evidence codes: IMP mutant phenotype

Genes annotated directly (1):
- Syk (spleen tyrosine kinase): involved in, IMP PMID:19797524

Further genes annotated to more specific terms (31):
- Acp5 (acid phosphatase 5, tartrate resistant)
- Agt (angiotensinogen)
- Agtr1a (angiotensin II receptor, type 1a)
- Akt1 (Akt serine/threonine kinase 1)
- App (amyloid beta precursor protein)
- Cd177 (CD177 antigen)
- Clec7a (C-type lectin domain family 7, member a)
- Crp (C-reactive protein, pentraxin-related)
- Cxcl1 (C-X-C motif chemokine ligand 1)
- Cyba (cytochrome b-245, alpha polypeptide)
- Egfr (epidermal growth factor receptor)
- Elavl1 (ELAV like RNA binding protein 1)
- F2rl1 (F2R like trypsin receptor 1)
- Fpr2 (formyl peptide receptor 2)
- Gnai2 (G protein subunit alpha i2)
- Gnai3 (G protein subunit alpha i3)
- Gstp1 (glutathione S-transferase, pi 1)
- Hvcn1 (hydrogen voltage-gated channel 1)
- Il18 (interleukin 18)
- Itgam (integrin alpha M)
- Itgb2 (integrin beta 2)
- Itgb2l (integrin beta 2-like)
- Lypd10 (Ly6/PLAUR domain containing 10)
- Lypd11 (Ly6/PLAUR domain containing 11)
- Mapt (microtubule-associated protein tau)
- Nox1 (NADPH oxidase 1)
- Pon3 (paraoxonase 3)
- Prkcd (protein kinase C, delta)
- Sod1 (superoxide dismutase 1, soluble)
- Tgfb1 (transforming growth factor, beta 1)
- Tyrobp (TYRO protein tyrosine kinase binding protein)
